Nucleoside Phosphate Catabolic Process (GO:1901292)
Homo sapiens, Enrichr library GO Biological Process 2026

Set type: genes annotated to a Gene Ontology biological process
Resource: http://www.geneontology.org/

Genes (19):
SUCLG1, ENPP3, ACAT1, SUCLA2, FITM2, ENTPD3, NUDT7, ENTPD8, MLYCD, SMPDL3A, ENTPD1, NUDT8, ENPP1, SUCLG2, NUDT15, NME1, ENTPD2, DCTPP1, NUDT19
